elytron
Homo sapiens, Harmonizome dataset TISSUES Text-mining Tissue Protein Expression Evidence Scores

One of the anterior wings in beetles and some other insects that serve to protect the posterior pair of functional wings. (BRENDA Tissue and Enzyme Source Ontology, BTO_0000378)

Set type: tissue
Association: protein-tissue associations from automated text-mining of biomedical literature
Measurement: association by text-mining

Genes (12):
- UBAP1 (ubiquitin associated protein 1)
- RRM2 (ribonucleotide reductase regulatory subunit M2)
- HEXB (hexosaminidase subunit beta)
- AGO2 (argonaute RISC catalytic component 2)
- HPGDS (hematopoietic prostaglandin D synthase)
- NPS (neuropeptide S)
- TOP1 (DNA topoisomerase I)
- ALPP (alkaline phosphatase, placental)
- GSTA3 (glutathione S-transferase alpha 3)
- GSTA4 (glutathione S-transferase alpha 4)
- GSTA2 (glutathione S-transferase alpha 2)
- GSTA1 (glutathione S-transferase alpha 1)
